Organism: Caenorhabditis elegans
Source: WormEnrichr library Phenotypes WormBase 2018
Set type: genes associated with a phenotype

Genes (9):
- exo-1 (Exonuclease 1)
- him-1 (Structural maintenance of chromosomes protein 1)
- him-3 (HORMA domain-containing protein)
- him-5 (High Incidence of Males (increased X chromosome loss))
- him-8 (C2H2-type domain-containing protein)
- rad-4
- rec-1 (uncharacterized protein)
- umps-1 (Orotidine 5'-phosphate decarboxylase)
- zhp-3 (Zip homologous protein 3)

Gene set: DNA recombination variant WBPhenotype:0000742
